GO term: positive regulation of mesenchymal cell proliferation involved in ureter development
Species: Macaca mulatta
Database: Gene Ontology annotations
Description: Any process that activates or increases the frequency, rate or extent of mesenchymal cell proliferation involved in ureter development.
Identifier: GO:2000729
Parent terms: is a positive regulation of mesenchymal cell proliferation; is a positive regulation of developmental process
Regulates: positively regulates mesenchymal cell proliferation involved in ureter development
Aspect: biological process
Evidence codes: IEA electronic annotation

Genes annotated directly (1):
- SHH (sonic hedgehog signaling molecule): involved in, IEA
